# heme A synthase activity

Organism: Xenopus laevis
Source: Gene Ontology annotations
Aspect: molecular function
Evidence codes: IEA electronic annotation

Catalysis of the reaction: Fe(II)-heme o + 2 acceptor + H2O = Fe(II)-heme a + 2 acceptor-H2. The conversion of heme o to heme a occcurs by two successive hydroxylations of the methyl group at C8 using water as the oxygen source. The first hydroxylation forms heme i, the second hydroxylation results in an unstable dihydroxymethyl group, which spontaneously dehydrates, resulting in the formyl group of heme A.

Genes annotated directly (1):
- cox15.S (cytochrome c oxidase assembly homolog COX15 S homeolog): enables, IEA

Identifier: GO:0120547
Parent terms: is a oxidoreductase activity, acting on CH or CH2 groups
